Pathway: JNK signaling in the CD4+ TCR pathway
Species: Rattus norvegicus
Database: NCI-Nature Pathway Interaction Database, Enrichment Map gene sets
Note: members projected from human orthologs

Genes (14):
Crk, Crkl, Dbnl, Grap2, Jun, Lat, Lcp2, Map2k4, Map3k1, Map3k7, Map3k8, Map4k1, Mapk8, Prkcb
